Gene set: TG(18:1(9Z)/18:4(6Z,9Z,12Z,15Z)/20:3n6)
Species: Homo sapiens
Database: Harmonizome dataset HMDB Metabolites of Enzymes
Link: http://www.hmdb.ca/metabolites/HMDB50189
Set type: metabolite
Association: protein-metabolite associations by manual literature curation
Measurement: association by literature curation

Genes (34):
- APOA1 (apolipoprotein A1)
- APOA4 (apolipoprotein A4)
- APOA5 (apolipoprotein A5)
- APOB (apolipoprotein B)
- APOC3 (apolipoprotein C3)
- APOE (apolipoprotein E)
- CD36 (CD36 molecule (CD36 blood group))
- CEL (carboxyl ester lipase)
- CES1 (carboxylesterase 1)
- CETP (cholesteryl ester transfer protein)
- CPT1A (carnitine palmitoyltransferase 1A)
- CPT1B (carnitine palmitoyltransferase 1B)
- CPT2 (carnitine palmitoyltransferase 2)
- DGAT1 (diacylglycerol O-acyltransferase 1)
- DGAT2 (diacylglycerol O-acyltransferase 2)
- LIPA (lipase A, lysosomal acid type)
- LIPC (lipase C, hepatic type)
- LIPE (lipase E, hormone sensitive type)
- LIPF (lipase F, gastric type)
- LIPG (lipase G, endothelial type)
- LPL (lipoprotein lipase)
- MGLL (monoglyceride lipase)
- MOGAT1 (monoacylglycerol O-acyltransferase 1)
- MOGAT2 (monoacylglycerol O-acyltransferase 2)
- MOGAT3 (monoacylglycerol O-acyltransferase 3)
- MTTP (microsomal triglyceride transfer protein)
- P4HB (prolyl 4-hydroxylase subunit beta)
- PLB1 (phospholipase B1)
- PNLIP (pancreatic lipase)
- PNLIPRP1 (pancreatic lipase related protein 1)
- PNLIPRP2 (pancreatic lipase related protein 2 (gene/pseudogene))
- PNPLA3 (patatin like domain 3, 1-acylglycerol-3-phosphate O-acyltransferase)
- PNPLA4 (patatin like domain 4, phospholipase and triacylglycerol lipase)
- SLC27A1 (solute carrier family 27 member 1)
